# rRNA (uridine-2'-O-ribose)-methyltransferase activity

Organism: Mus musculus
Source: Gene Ontology annotations
Aspect: molecular function
Evidence codes: IBA biological aspect of ancestor; IEA electronic annotation; ISO sequence orthology

Catalysis of the reaction: a uridine in rRNA + S-adenosyl-L-methionine = a 2'-O-methyluridine in rRNA + S-adenosyl-L-homocysteine + H+.

Genes annotated directly (2):
- Mrm2 (mitochondrial rRNA methyltransferase 2): enables, IBA; IEA; ISO
- Ftsj3 (FtsJ RNA 2'-O-methyltransferase 3): enables, IBA

Identifier: GO:0008650
Synonyms: rRNA (uridine-2'-O-)-methyltransferase activity
Parent terms: is a rRNA (uridine) methyltransferase activity; is a RNA 2'-O-methyltransferase activity
